Organism: Homo sapiens
Source: Enrichr library Reactome 2022
Set type: genes taking part in a curated pathway
Resource: https://reactome.org/download-data

Genes (88):
ACD, ARTN, ATM, BLM, BRCA1, BRCA2, CDK2, CDK4, DIDO1, FKBP6, H2AB1, H2AC14, H2AC19, H2AC20, H2AC4, H2AC6, H2AC7, H2AJ, H2AX, H2AZ1, H2AZ2, H2BC1, H2BC11, H2BC12, H2BC12L,
H2BC13, H2BC14, H2BC15, H2BC17, H2BC21, H2BC26, H2BC3, H2BC4, H2BC5, H2BC9, H3-3B, H3-4, H3C13, H3C7, H4C15, HID1, HSPA2, LMNA, LMNB1, MLH1, MLH3, MND1, MRE11, MSH4, MSH5,
PMEPA1, POLR1A, POLR1B, POT1, PRDM9, PSMC3IP, RAD21, RAD50, RAD51, RAD51C, RBBP8, REC8, RPA3, SERPINA2, SMC1A, SMC1B, SMC3, SPO11, STAG2, STAG3, SUN1, SUN2, SYCE1, SYCE2, SYCE3,
SYCP1, SYCP2, SYCP3, SYNE1, SYNE2, TERF1, TERF2, TERF2IP, TEX12, TEX15, TINF2, TOP3A, UBE2I

Set: Meiosis R-HSA-1500620
